Phenotype: Areflexia of upper limbs
Species: Homo sapiens
Database: Human Phenotype Ontology gene annotations
Description: Inability to elicit tendon reflexes in the upper limbs.
Identifier: HP:0012046
Parent terms: is a Areflexia; is a Abnormality of the upper limb
Child terms with annotated genes: Brachioradialis areflexia (1)

Genes with this phenotype in their diseases (10):
- BAG3 (BAG cochaperone 3): Charcot-Marie-Tooth disease axonal type 2JJ (OMIM:621095, 1/1)
- XK (X-linked Kx blood group antigen, Kell and VPS13A binding protein): XK-related neurodegenerative disease (OMIM:300842, 8/21)
- SPTAN1 (spectrin alpha, non-erythrocytic 1): neuronopathy, distal hereditary motor, autosomal dominant 11 (OMIM:620528, 1/1)
- SLC9A1 (solute carrier family 9 member A1): Lichtenstein-Knorr syndrome (OMIM:616291, 3/3)
- DST (dystonin): lethal congenital contracture syndrome 12 (OMIM:621511, 1/1)
- DKK1 (dickkopf Wnt signaling pathway inhibitor 1): Arnold-Chiari malformation type I (ORPHA:268882, frequent)
- SBF2 (SET binding factor 2): Charcot-Marie-Tooth disease type 4B2 (ORPHA:99956, frequent)
- IGHMBP2 (immunoglobulin mu DNA binding protein 2): Charcot-Marie-Tooth disease axonal type 2S (OMIM:616155, 10/14)
- JAG1 (jagged canonical Notch ligand 1): Charcot-Marie-Tooth disease, axonal, Type 2HH (OMIM:619574, 4/8)
- JPH1 (junctophilin 1): congenital myopathy 25 (OMIM:620964, 3/4)

Further genes annotated to more specific terms (1):
CLPB
